Cancer of tongue
Homo sapiens, Enrichr library PheWeb 2019

Set type: genes mapped to variants associated with a trait
Resource: http://pheweb.sph.umich.edu/

Genes (21):
- SI (sucrase-isomaltase)
- CADPS2 (calcium dependent secretion activator 2)
- RP11-680G10.1
- ROBO2 (roundabout guidance receptor 2)
- TP53AIP1 (tumor protein p53 regulated apoptosis inducing protein 1)
- HGSNAT (heparan-alpha-glucosaminide N-acetyltransferase)
- RP11-404L6.2
- EPHB1 (EPH receptor B1)
- UNC5D (unc-5 netrin receptor D)
- PTBP3 (polypyrimidine tract binding protein 3)
- SLC25A1 (solute carrier family 25 member 1)
- DNAH7 (dynein axonemal heavy chain 7)
- RORA (RAR related orphan receptor A)
- LDLRAD3 (low density lipoprotein receptor class A domain containing 3)
- CA10 (carbonic anhydrase 10 (inactive))
- C11orf96 (chromosome 11 open reading frame 96)
- SPIDR (scaffold protein involved in DNA repair)
- CACNA1H (calcium voltage-gated channel subunit alpha1 H)
- CDC73 (cell division cycle 73)
- LUZP2 (leucine zipper protein 2)
- AL050303.1
